Organism: Mus musculus
Source: MSigDB 2026.2.Mm, Mammalian Phenotype Ontology

Members (22):
- Kat7 (K(lysine) acetyltransferase 7)
- Ccnf (cyclin F)
- Smad5 (SMAD family member 5)
- Yap1 (yes-associated protein 1)
- Arnt (aryl hydrocarbon receptor nuclear translocator)
- Bcas3 (BCAS3 microtubule associated cell migration factor)
- Ubp1 (upstream binding protein 1)
- Nrp1 (neuropilin 1)
- Flt1 (FMS-like tyrosine kinase 1)
- Fbxw7 (F-box and WD-40 domain protein 7)
- Hif1a (hypoxia inducible factor 1, alpha subunit)
- Piezo1 (piezo-type mechanosensitive ion channel component 1)
- F3 (coagulation factor III, tissue factor)
- Ptk2 (PTK2 protein tyrosine kinase 2)
- Fzd5 (frizzled class receptor 5)
- Ppp3r1 (protein phosphatase 3, regulatory subunit B, alpha isoform (calcineurin B, type I))
- Plpp3 (phospholipid phosphatase 3)
- Glmn (glomulin, FKBP associated protein)
- Fn1 (fibronectin 1)
- Pkn2 (protein kinase N2)
- Tal1 (T cell acute lymphocytic leukemia 1)
- Setd5 (SET domain containing 5)

Gene set: MP_DISORGANIZED_YOLK_SAC_VASCULAR_PLEXUS
derangement in the pattern of the primary (honeycomb-like) vasculature of the yolk sac prior to remodeling into a mature vascular network
Exact source: MP:0001723
